Gene set: Infantile myofibromatosis
Species: Homo sapiens
Database: Enrichr library Rare Diseases GeneRIF Gene Lists
Set type: genes associated with a disease
Resource: https://www.ncbi.nlm.nih.gov/gene/about-generif

Genes (10):
PMS2, NDRG4, CTNNB1, PTPRG, PDGFA, PDGFB, PDGFRB, NTRK1, WT1, ANTXR2
